Organism: Homo sapiens
Source: miEAA, NPInter mature

microRNAs (37):
- hsa-miR-1182
- hsa-miR-134-5p
- hsa-miR-138-2-3p
- hsa-miR-140-3p
- hsa-miR-186-3p
- hsa-miR-192-3p
- hsa-miR-193a-3p
- hsa-miR-21-3p
- hsa-miR-2355-5p
- hsa-miR-27a-3p
- hsa-miR-27b-3p
- hsa-miR-299-3p
- hsa-miR-300
- hsa-miR-3064-5p
- hsa-miR-330-3p
- hsa-miR-361-3p
- hsa-miR-376a-3p
- hsa-miR-376b-3p
- hsa-miR-381-3p
- hsa-miR-383-5p
- hsa-miR-4256
- hsa-miR-4264
- hsa-miR-485-3p
- hsa-miR-493-3p
- hsa-miR-511-5p
- hsa-miR-542-3p
- hsa-miR-548c-3p
- hsa-miR-548p
- hsa-miR-548q
- hsa-miR-551b-3p
- hsa-miR-587
- hsa-miR-621
- hsa-miR-624-3p
- hsa-miR-640
- hsa-miR-6504-5p
- hsa-miR-7-1-3p
- hsa-miR-7-2-3p

microRNA set: BTG1
